Organism: Xenopus tropicalis
Source: Alliance of Genome Resources disease annotations
Evidence codes: IEA electronic annotation

Associated genes (1):
- usp48 (ubiquitin specific peptidase 48): implicated via orthology, IEA based on USP48 (Hsa)

Disease: autosomal dominant nonsyndromic deafness 85
An autosomal dominant nonsyndromic deafness that has material basis in heterozygous mutation in the USP48 gene on chromosome 1p36.
Identifier: DOID:0070605
Synonyms: Deafness, autosomal dominant 85; DFNA85; HEARING LOSS, AUTOSOMAL DOMINANT 85
Parent terms: is a autosomal dominant nonsyndromic deafness
